negative regulation of gap junction assembly
Homo sapiens, Gene Ontology annotations

Any process that stops, prevents or reduces the frequency, rate or extent of gap junction assembly.

Identifier: GO:1903597
Synonyms: down regulation of gap junction assembly; down-regulation of gap junction assembly; downregulation of gap junction assembly
Parent terms: is a negative regulation of cell junction assembly; is a regulation of gap junction assembly
Regulates: negatively regulates gap junction assembly
Aspect: biological process
Evidence codes: IDA direct assay; IEA electronic annotation; ISS sequence or structural similarity

Genes annotated directly (2):
- IL1B (interleukin 1 beta): involved in, IDA (occurs in astrocyte) PMID:11090614
- ACE (angiotensin I converting enzyme): involved in, ISS; IEA
